# GOBP_SERINE_FAMILY_AMINO_ACID_BIOSYNTHETIC_PROCESS

Organism: Homo sapiens
Source: MSigDB 2026.2.Hs, GO biological process

serine family amino acid biosynthetic process

Members (12):
- CTH (cystathionine gamma-lyase)
- GGT1 (gamma-glutamyltransferase 1)
- PSPH (phosphoserine phosphatase)
- AGXT2 (alanine--glyoxylate aminotransferase 2)
- SHMT1 (serine hydroxymethyltransferase 1)
- AGXT (alanine--glyoxylate aminotransferase)
- CBS (cystathionine beta-synthase)
- HAO1 (hydroxyacid oxidase 1)
- PSAT1 (phosphoserine aminotransferase 1)
- ENSG00000274276
- SHMT2 (serine hydroxymethyltransferase 2)
- PHGDH (phosphoglycerate dehydrogenase)

Exact source: GO:0009070
